Plasma Membrane Bounded Cell Projection Morphogenesis (GO:0120039)
Homo sapiens, Enrichr library GO Biological Process 2026

Set type: genes annotated to a Gene Ontology biological process
Resource: http://www.geneontology.org/

Genes (56):
- NYAP1 (neuronal tyrosine phosphorylated phosphoinositide-3-kinase adaptor 1)
- NGF (nerve growth factor)
- MINK1 (misshapen like kinase 1)
- UBB (ubiquitin B)
- SRGAP2 (SLIT-ROBO Rho GTPase activating protein 2)
- TUNAR (transmembrane neural differentiation associated intracellular calcium regulator)
- MNX1 (motor neuron and pancreas homeobox 1)
- PAK1 (p21 (RAC1) activated kinase 1)
- ATP7A (ATPase copper transporting alpha)
- TRIO (trio Rho guanine nucleotide exchange factor)
- DTNBP1 (dystrobrevin binding protein 1)
- DBNL (drebrin like)
- NTF4 (neurotrophin 4)
- KLK8 (kallikrein related peptidase 8)
- NLGN1 (neuroligin 1)
- MAP1S (microtubule associated protein 1S)
- WASF1 (WASP family member 1)
- NCKAP1L (NCK associated protein 1 like)
- SNX1 (sorting nexin 1)
- GAS7 (growth arrest specific 7)
- GPM6A (glycoprotein M6A)
- DAB2IP (DAB2 interacting protein)
- MAP4K4 (mitogen-activated protein kinase kinase kinase kinase 4)
- MYO16 (myosin XVI)
- NYAP2 (neuronal tyrosine-phosphorylated phosphoinositide-3-kinase adaptor 2)
- CNTNAP2 (contactin associated protein 2)
- KIF20B (kinesin family member 20B)
- NCKAP1 (NCK associated protein 1)
- ALS2 (alsin Rho guanine nucleotide exchange factor ALS2)
- NRXN1 (neurexin 1)
- CNTNAP1 (contactin associated protein 1)
- MYO9B (myosin IXB)
- NBL1 (NBL1, DAN family BMP antagonist)
- SNX2 (sorting nexin 2)
- SHTN1 (shootin 1)
- PPP1R12A (protein phosphatase 1 regulatory subunit 12A)
- BMP7 (bone morphogenetic protein 7)
- LRRK2 (leucine rich repeat kinase 2)
- PLXNB1 (plexin B1)
- DNM2 (dynamin 2)
- ATP9A (ATPase phospholipid transporting 9A)
- BDNF (brain derived neurotrophic factor)
- ZNF335 (zinc finger protein 335)
- PACSIN1 (protein kinase C and casein kinase substrate in neurons 1)
- BAIAP2 (BAR/IMD domain containing adaptor protein 2)
- NTF3 (neurotrophin 3)
- TAOK3 (TAO kinase 3)
- ANKRD27 (ankyrin repeat domain 27)
- DICER1 (dicer 1, ribonuclease III)
- TNIK (TRAF2 and NCK interacting kinase)
- EPB41L3 (erythrocyte membrane protein band 4.1 like 3)
- PPP1R12B (protein phosphatase 1 regulatory subunit 12B)
- SGK1 (serum/glucocorticoid regulated kinase 1)
- CTTN (cortactin)
- SLC9A6 (solute carrier family 9 member A6)
- PPP1R12C (protein phosphatase 1 regulatory subunit 12C)
